Organism: Rattus norvegicus
Source: Gene Ontology annotations
Aspect: molecular function
Evidence codes: IBA biological aspect of ancestor; IDA direct assay; IEA electronic annotation; IPI physical interaction; ISO sequence orthology

Genes annotated directly (5):
- Casp8ap2 (caspase 8 associated protein 2): enables, ISO
- Rnf111 (ring finger protein 111): enables, ISO
- Rnf4 (ring finger protein 4): enables, IDA PMID:18408734; IPI with UniProtKB:P61956 PMID:18408734; IPI with UniProtKB:P63165 PMID:18408734; ISO
- Simc1 (SUMO-interacting motifs containing 1): enables, IBA; ISO
- Sobp (sine oculis binding protein homolog): enables, IEA; ISO

GO term: SUMO polymer binding
Binding to a polymer of the small ubiquitin-like protein SUMO.
Identifier: GO:0032184
Synonyms: Smt3 polymer binding
Parent terms: is a SUMO binding
